# chromosome segregation

Organism: Escherichia coli K-12
Source: Gene Ontology annotations
Aspect: biological process
Evidence codes: IBA biological aspect of ancestor; IDA direct assay; IEA electronic annotation; IMP mutant phenotype

The process in which genetic material, in the form of chromosomes, is organized into specific structures and then physically separated and apportioned to two or more sets. In eukaryotes, chromosome segregation begins with the condensation of chromosomes, includes chromosome separation, and ends when chromosomes have completed movement to the spindle poles.

Genes annotated directly (14):
- maoP (macrodomain Ori protein): acts upstream of or within, IMP PMID:27627105
- obgE (GTPase ObgE): acts upstream of or within, IMP PMID:17578452
- xerD (site-specific recombinase): involved in, IDA PMID:10361305; IBA; IEA
- mukB (chromosome partitioning protein MukB): involved in, IMP PMID:14517265; IMP PMID:16133165; IMP PMID:17824928; IMP PMID:1989883; 1 more
- minD (Z-ring positioning protein MinD): involved in, IMP PMID:24022004
- parE (DNA topoisomerase IV subunit B): involved in, IEA
- parC (DNA topoisomerase IV subunit A): acts upstream of or within, IDA PMID:16023670; IMP PMID:2842295 | involved in, IBA; IEA
- setB (sugar exporter SetB): acts upstream of or within, IMP PMID:14617174
- mukF (chromosome partitioning protein MukF): involved in, IEA
- rdcA (regulator of diguanylate cyclase RdcA): acts upstream of or within, IMP PMID:23994470
- matP (macrodomain Ter protein): acts upstream of or within, IMP PMID:18984159
- mukE (chromosome partitioning protein MukE): involved in, IEA
- xerC (site-specific tyrosine recombinase): involved in, IDA PMID:10361305; IEA; IBA
- ftsK (cell division DNA translocase FtsK): acts upstream of or within, IMP PMID:12034757; IMP PMID:17805344; IDA PMID:19854947; IMP PMID:9829960

Genes annotated directly: involved in, IBA (6):
- fimB (Type 1 fimbriae regulatory protein FimB)
- fimE (regulator for fimA)
- intD (putative integrase)
- intE (putative integrase)
- intR (putative integrase)
- topA (DNA topoisomerase I)

Complexes and other annotated entities (1):
- XerCD site-specific tyrosine recombinase complex: involved in, IDA PMID:10361305

Further genes annotated to more specific terms (1):
topB

Identifier: GO:0007059
Synonyms: chromosome division
Parent terms: is a cell cycle process
Child terms with annotated genes: chromosome separation (1)
